# Brain - Spinal Cord (Cervical C-1) Male 50-59

Organism: Homo sapiens
Source: Enrichr library GTEx Tissues V8 2023
Set type: genes expressed above or below average in a tissue or tissue sample
Resource: https://gtexportal.org/home/

Up-regulated or higher (100):
GJC2, ENPP6, PACS2, FMNL2, MVB12B, ABCA2, NKAIN2, ANLN, GAL3ST1, SLAIN1, LANCL1, ZNF488, CMTM5, HAPLN2, HOXD1, C21orf91, TUBA1A, ST18, CNDP1, BCAS1, MAG, NIPA1, MTMR10, GPR37, PAQR6,
GFAP, CA14, PCSK6, CNP, CTNNA3, MYRF, UGT8, CNTN2, RASSF2, S100B, DBNDD2, DTNB, CARNS1, TNFRSF21, NKX6-2, ERMN, LHPP, RAPGEF5, HMSD, GPR62, OR9A2, PAQR4, SEMA4D, LLGL1, FNTB,
MOB3B, EVI2A, FGFR2, TBC1D12, PEA15, PAQR8, SPOCK3, TMEM144, APLP1, FA2H, MTURN, AGPAT4, PIP4K2A, LRRC63, PLEKHB1, RNF13, CHADL, BACE1, FEZ1, GPM6B, MOBP, TRAK2, SLC44A1, TMEM278, KLK6,
TP53INP2, DPYSL5, TMEM151A, SLC5A11, CNTNAP4, MAP7, SEC14L5, MARCKSL1, EDIL3, KCNJ10, PLP1, SIRT2, NKX2-2, PEX5L, RBM11, CDK18, TF, STMN4, SYNJ2, MOG, MBP, PRRG1, CLDND1, PKP4, CHRM5
